cerebellar neuron development
Mus musculus, Gene Ontology annotations

The process whose specific outcome is the progression of a cerebellar neuron over time, from initial commitment of the cell to a specific fate, to the fully functional differentiated cell.

Identifier: GO:0098749
Parent terms: is a central nervous system neuron development; part of cerebellum development
Aspect: biological process
Evidence codes: IEA electronic annotation; IGI genetic interaction; IMP mutant phenotype; ISO sequence orthology

Genes annotated directly (5):
- Nanos1 (nanos C2HC-type zinc finger 1): acts upstream of or within, IMP PMID:26609159
- Samd4b (sterile alpha motif domain containing 4B): acts upstream of or within, IMP PMID:26609159
- L1cam (L1 cell adhesion molecule): involved in, ISO
- Crk (Crk proto-oncogene, adaptor protein): acts upstream of or within, IGI with Crkl PMID:19074029 | involved in, IEA
- Crkl (Crk like proto-oncogene, adaptor protein): acts upstream of or within, IGI with Crk PMID:19074029 | involved in, IEA
